Structure: excretory pore
Species: Caenorhabditis elegans
Database: Alliance of Genome Resources curated wild-type expression
Description: The outlet of the excretory sinus to the exterior environment through the cuticle, on the ventral side of the head, just behind the nerve ring.
Identifier: WBbt:0005778
Parent terms: is a extracellular component; part of excretory socket cell

Genes expressed here (23):
- let-4 (Leucine-rich repeat-containing protein let-4): (Nematoda Life Stage, in situ reporter) PMID:22278925
- cgt-1 (Ceramide glucosyltransferase 1): (Nematoda Life Stage, in situ reporter) PMID:19240113
- daf-6 (SSD domain-containing protein): (Nematoda Life Stage, in situ reporter) PMID:15935778
- grd-6 (Ground-like domain-containing protein): (Nematoda Life Stage, in situ reporter) PMID:17076889
- dex-1 (Dendrite extension defective protein 1): (embryo Ce, in situ reporter) PMID:30409789; (larva Ce, in situ reporter) PMID:30409789
- ddo-3 (D-aspartate oxidase 3): (L1 larva Ce, in situ reporter) PMID:30387556; (Nematoda Life Stage, in situ reporter) PMID:30387556; 1 more
- nhr-25 (Nuclear hormone receptor family member nhr-25): (Nematoda Life Stage, in situ reporter) PMID:10772806
- ptr-4 (SSD domain-containing protein): (fully-elongated embryo Ce, expression assay) PMID:34740248; (3-fold embryo Ce, expression assay) PMID:34740248; 1 more
- lpr-3 (Lipocalin domain-containing protein): (larva Ce, in situ reporter) PMID:28842397; (fully-elongated embryo Ce, in situ reporter) PMID:28842397; 2 more
- nhx-3 (putative Na(+)/H(+) antiporter nhx-3): (Nematoda Life Stage, in situ reporter) PMID:12021279
- str-148 (Serpentine receptor class r-10;Seven TM Receptor): (Nematoda Life Stage, in situ reporter) PMID:29293491
- mua-3 (Transmembrane cell adhesion receptor mua-3): (Nematoda Life Stage, immunohistochemistry) PMID:11470828
- qua-1 (Protein qua-1): (Nematoda Life Stage, in situ reporter) PMID:16502424
- wrt-10 (WaRThog (hedgehog-like family)): (Nematoda Life Stage, in situ reporter) PMID:17076889
- str-143 (Serpentine receptor class r-10): (Nematoda Life Stage, in situ reporter) PMID:29293491
- lpr-1 (Lipocalin domain-containing protein;Lipocln_cytosolic_FA-bd_dom domain-containing protein): (Nematoda Life Stage, in situ reporter) PMID:28040739; (Nematoda Life Stage, in situ reporter) PMID:19269285
- grl-19 (Ground-like domain-containing protein): (Nematoda Life Stage, in situ reporter) PMID:17076889
- grd-2 (Ground-like domain-containing protein): (Nematoda Life Stage, in situ reporter) PMID:17076889
- gmap-2 (GM2 Activator Protein family member): (Nematoda Life Stage, in situ reporter) PMID:36339267
- vha-12 (V-type proton ATPase subunit B 1): (Nematoda Life Stage, in situ reporter) PMID:22426883
- cuti-1 (Protein cuti-1): (Nematoda Life Stage, in situ reporter) PMID:19357781
- egg-6 (Leucine-rich repeat-containing protein egg-6): (Nematoda Life Stage, in situ reporter) PMID:22278925
- let-413 (PDZ domain-containing protein;Protein Scribble homolog let-413): (Nematoda Life Stage, immunohistochemistry) PMID:10878806
